Organism: Homo sapiens
Source: TransmiR v3, ChIP-seq

Level 1: binding at a predicted promoter (26):
- hsa-mir-1-1
- hsa-mir-10396b
- hsa-mir-11399
- hsa-mir-12136
- hsa-mir-1267
- hsa-mir-1278
- hsa-mir-1302-10
- hsa-mir-1302-11
- hsa-mir-1302-2
- hsa-mir-1302-9
- hsa-mir-130b
- hsa-mir-133a-2
- hsa-mir-29b-2
- hsa-mir-29c
- hsa-mir-301b
- hsa-mir-3174
- hsa-mir-4647
- hsa-mir-4772
- hsa-mir-548ax
- hsa-mir-615
- hsa-mir-6724-2
- hsa-mir-6724-4
- hsa-mir-6859-1
- hsa-mir-6859-2
- hsa-mir-6859-3
- hsa-mir-8063

Level 2: binding at a promoter supported by high-throughput data (10):
hsa-let-7e, hsa-mir-105-1, hsa-mir-105-2, hsa-mir-10a, hsa-mir-125a, hsa-mir-196a-1, hsa-mir-612, hsa-mir-6769b, hsa-mir-767, hsa-mir-99b

Transcription factor: ZNF319 (zinc finger protein 319)
